Gene list: TG(22:5(4Z,7Z,10Z,13Z,16Z)/22:2(13Z,16Z)/20:4(8Z,11Z,14Z,17Z))
Species: Homo sapiens
Database: Harmonizome dataset HMDB Metabolites of Enzymes
Link: http://www.hmdb.ca/metabolites/HMDB55072
Set type: metabolite
Association: protein-metabolite associations by manual literature curation
Measurement: association by literature curation

Genes (34):
APOA1 APOA4 APOA5 APOB APOC3 APOE CD36 CEL CES1 CETP CPT1A CPT1B CPT2 DGAT1 DGAT2 LIPA LIPC LIPE LIPF LIPG LPL MGLL MOGAT1 MOGAT2 MOGAT3
MTTP P4HB PLB1 PNLIP PNLIPRP1 PNLIPRP2 PNPLA3 PNPLA4 SLC27A1
